DGIdb Drug Targets 2026
Organism: Homo sapiens
Source: Harmonizome
Sets of proteins targeted by drugs by data aggregation

## BENZIMIDAZOLE
A mancude organic heterobicyclic parent that is a heterocyclic organic compound comprising fused benzene and imidazole rings. (Chemical Entities of Biological Interest Ontology, CHEBI_36622)
Genes: DYRK1A

## COMPOUND 17 [PMID: 23570514]
Genes: SIRT3, SIRT2, SIRT1

## CPN-116
Genes: NMUR2

## LX1031
Genes: TPH1

## ABT-002
Genes: NEK7, CSNK1A1

## DOMOIC ACID
A L-proline derivative that is L-proline substituted by a carboxymethyl group at position 3 and a 6-carboxyhepta-2,4-dien-2-yl group at position 4. It is an analog of kainic acid and is the neurotoxin associated with the amnesic shellfish poisoning (ASP). (Chemical Entities of Biological Interest Ontology, CHEBI_34727)
Genes: GRIK5, GRIK4, GRIK1, GRIK2, KDM4A

## GSK-1000163A
Genes: YES1

## COMPOUND 11A [PMID: 14697765]
Genes: GRM5

## KOJIC ACID
A pyranone that is 4H-pyran substituted by a hydroxy group at position 5, a hydroxymethyl group at position 2 and an oxo group at position 4. It has been isolated from the fungus Aspergillus oryzae. (Chemical Entities of Biological Interest Ontology, CHEBI_43572)
Genes: TYR, KDM4E

## FPYVAE PEPTIDE [PMID: 20494585]
Genes: HMGCR

## GLYCOPYRRONIUM TOSYLATE
Genes: CHRM5, CHRM4, CHRM2, CHRM3, CHRM1

## 4-(BENZHYDRYLOXY)-1-[3-(1H-TETRAAZOL-5-YL)PROPYL]PIPERIDINE
Genes: HPGDS

## [125I]PD164333
Genes: EDNRA

## BENZYLCYSTEINE
Genes: SLC1A5

## DYNORPHIN A
Genes: OPRD1, OPRK1, OPRM1

## COMPOUND 21K [PMID: 34985886]
Genes: TNIK

## OMIDENEPAG ISOPROPYL
Genes: PTGER2

## SCH221510
Genes: OPRL1, OPRD1, OPRK1, OPRM1

## COMPOUND 34 [PMID: 24749861]
Genes: ERN1

## ALOSETRON HYDROCHLORIDE
Genes: SENP8, CASP6, SLC5A7, HTR3A, USP1

## COMPOUND 1E [PMID: 27285276]
Genes: CTSH

## (S)-FELODIPINE
Genes: HSD17B10, CYP2C9, CYP2C19, CYP3A4

## ISS-1018
Genes: TLR9

## JH-XII-03-02
Genes: LRRK2

## CALHEX 231
Genes: CASR

## 5-OXO-20-HETE
Genes: OXER1

## COMPOUND 5E [PMID: 17975902]
Genes: FDPS

## T-690
Genes: UGCG

## IKK-2 INHIBITOR IV
Genes: IKBKB

## COMPOUND 23C [PMID: 17929793]
Genes: GRM1

